Phenotype: Visual impairment (part 1 of 2)
Species: Homo sapiens
Database: Human Phenotype Ontology gene annotations
Description: Visual impairment (or vision impairment) is vision loss (of a person) to such a degree as to qualify as an additional support need through a significant limitation of visual capability resulting from either disease, trauma, or congenital or degenerative conditions that cannot be corrected by conventional means, such as refractive correction, medication, or surgery.
Identifier: HP:0000505
Synonyms: Impaired vision; Loss of eyesight; Poor vision
Parent terms: is a Abnormality of vision
Child terms with annotated genes: Visual loss (274); Visual field defect (322); Reduced visual acuity (634); Cerebral visual impairment (204)
Further genes annotated only to more specific terms: 607

Genes with this phenotype in their diseases (600):
- IQSEC1: intellectual developmental disorder with short stature and behavioral abnormalities (OMIM:618687, 1/5)
- IL12B: Takayasu arteritis (ORPHA:3287, occasional)
- RFWD3: Fanconi anemia (ORPHA:84, occasional)
- SAG: Retinitis pigmentosa (ORPHA:791, very frequent); Oguchi disease (ORPHA:75382, very rare); retinitis pigmentosa 47 (OMIM:613758)
- ABCA1: Tangier disease (OMIM:205400)
- ANKH: Craniometaphyseal dysplasia (ORPHA:1522, occasional)
- FN1: Spondylometaphyseal dysplasia, 'corner fracture' type (ORPHA:93315, occasional)
- P4HA2 (prolyl 4-hydroxylase subunit alpha 2): Giant cell arteritis (ORPHA:397, frequent)
- FIG4: Bilateral parasagittal parieto-occipital polymicrogyria (ORPHA:208441, occasional)
- GUSB: mucopolysaccharidosis type 7 (OMIM:253220, 9/24)
- UBAP1L: Cone rod dystrophy (ORPHA:1872, occasional)
- PIGY: hyperphosphatasia with impaired intellectual development syndrome 6 (OMIM:616809, 1/2)
- PHYH: Adult Refsum disease (ORPHA:773, frequent)
- ROM1 (retinal outer segment membrane protein 1): Retinitis pigmentosa (ORPHA:791, very frequent)
- ZNF423: Joubert syndrome with oculorenal defect (ORPHA:2318, frequent)
- MMACHC: Methylmalonic acidemia with homocystinuria, type cblC (ORPHA:79282, frequent); methylmalonic aciduria and homocystinuria type cblC (OMIM:277400)
- VPS37D: Williams syndrome (ORPHA:904, frequent)
- CRX: Cone rod dystrophy (ORPHA:1872, occasional); Retinitis pigmentosa (ORPHA:791, very frequent); Leber congenital amaurosis 7 (OMIM:613829, 2/2)
- PIGT: multiple congenital anomalies-hypotonia-seizures syndrome 3 (OMIM:615398)
- RPGR: Cone rod dystrophy (ORPHA:1872, occasional); X-linked cone-rod dystrophy 1 (OMIM:304020); Retinitis pigmentosa (ORPHA:791, very frequent)
- XRCC2: Fanconi anemia (ORPHA:84, occasional)
- REV3L: Moebius syndrome (ORPHA:570, occasional)
- MYOC: Juvenile glaucoma (ORPHA:98977, frequent)
- RLBP1: Retinitis pigmentosa (ORPHA:791, very frequent)
- CACNA1F: Cone rod dystrophy (ORPHA:1872, occasional); X-linked cone-rod dystrophy 3 (OMIM:300476); congenital stationary night blindness 2A (OMIM:300071)
- RAD51: Fanconi anemia (ORPHA:84, occasional)
- PRNP: inherited Creutzfeldt-Jakob disease (OMIM:123400)
- LYRM7: mitochondrial complex III deficiency nuclear type 8 (OMIM:615838, 5/7)
- PNPT1: spinocerebellar ataxia type 25 (OMIM:608703)
- TSEN34: pontocerebellar hypoplasia type 2C (OMIM:612390)
- BRCA1: Fanconi anemia (ORPHA:84, occasional)
- ARL3: Retinitis pigmentosa (ORPHA:791, very frequent)
- DDX3X (DEAD-box helicase 3 X-linked): X-linked intellectual disability-hypotonia-movement disorder syndrome (ORPHA:457260, occasional)
- CHD6: Hallermann-Streiff syndrome (ORPHA:2108, frequent)
- ZNF408: Retinitis pigmentosa (ORPHA:791, very frequent)
- ZFYVE26: hereditary spastic paraplegia 15 (OMIM:270700)
- PROM1: Cone rod dystrophy (ORPHA:1872, occasional); Retinitis pigmentosa (ORPHA:791, very frequent)
- MAD2L2 (mitotic arrest deficient 2 like 2): Fanconi anemia (ORPHA:84, occasional)
- FANCM: Fanconi anemia (ORPHA:84, occasional)
- LCAT: Fish-eye disease (ORPHA:79292, occasional)
- UBAP2L: neurodevelopmental disorder with impaired language, behavioral abnormalities, and dysmorphic facies (OMIM:620494, 2/10)
- GRN: neuronal ceroid lipofuscinosis 11 (OMIM:614706, 2/2)
- MLH1 (mutL homolog 1): Lynch syndrome (ORPHA:144, occasional)
- ZNF513: Retinitis pigmentosa (ORPHA:791, very frequent)
- SEMA4A: Familial colorectal cancer Type X (ORPHA:440437, occasional); Cone rod dystrophy (ORPHA:1872, occasional); Retinitis pigmentosa (ORPHA:791, very frequent)
- MFSD8: Cone rod dystrophy (ORPHA:1872, occasional); macular dystrophy with central cone involvement (OMIM:616170, 6/6)
- IKBKG: Incontinentia pigmenti (ORPHA:464, occasional)
- RNU4ATAC: Lowry-Wood syndrome (ORPHA:1824, occasional)
- MC1R: oculocutaneous albinism type 2 (OMIM:203200)
- REL (REL proto-oncogene, NF-kB subunit): 2p15p16.1 microdeletion syndrome (ORPHA:261349, frequent)
- FAM161A (FAM161 centrosomal protein A): Retinitis pigmentosa (ORPHA:791, very frequent)
- PRPF3: Retinitis pigmentosa (ORPHA:791, very frequent)
- ERCC4: Cockayne syndrome type 1 (ORPHA:90321, frequent); XFE progeroid syndrome (OMIM:610965, 1/1); Fanconi anemia (ORPHA:84, occasional)
- KLHL7: Retinitis pigmentosa (ORPHA:791, very frequent)
- COQ7: primary coenzyme Q10 deficiency 8 (OMIM:616733)
- FANCC: Fanconi anemia (ORPHA:84, occasional)
- TAOK1: developmental delay with or without intellectual impairment or behavioral abnormalities (OMIM:619575, 1/8)
- RFT1: RFT1-CDG (ORPHA:244310, frequent)
- IFT74 (intraflagellar transport 74): Bardet-Biedl syndrome 22 (OMIM:617119, 1/1)
- FXN: Friedreich ataxia 1 (OMIM:229300, occasional)
- NPHP1: Senior-Loken syndrome (ORPHA:3156, very frequent)
- NTRK2: developmental and epileptic encephalopathy, 58 (OMIM:617830, 1/4)
- FSCN2: retinitis pigmentosa 30 (OMIM:607921); Retinitis pigmentosa (ORPHA:791, very frequent)
- PPP2R1A: Houge-Janssens syndrome 2 (OMIM:616362, 1/3)
- WDR19: Senior-Loken syndrome (ORPHA:3156, very frequent); Senior-Loken syndrome 8 (OMIM:616307); cranioectodermal dysplasia 4 (OMIM:614378, 2/2)
- PROKR2 (prokineticin receptor 2): Kallmann syndrome (ORPHA:478, occasional); Septo-optic dysplasia spectrum (ORPHA:3157, very frequent)
- GTPBP3: combined oxidative phosphorylation defect type 23 (OMIM:616198, 1/12); Combined oxidative phosphorylation defect type 23 (ORPHA:444013, occasional)
- THOC2: intellectual developmental disorder, X-linked, syndromic, Kumar type (OMIM:300957, 2/10)
- SH2B3: Essential thrombocythemia (ORPHA:3318, occasional)
- TMEM237: Joubert syndrome with oculorenal defect (ORPHA:2318, frequent)
- XYLT2: spondylo-ocular syndrome (OMIM:605822, 1/2); autosomal recessive inherited pseudoxanthoma elasticum (OMIM:264800, 7/15)
- SOX2: Septo-optic dysplasia spectrum (ORPHA:3157, very frequent)
- GALC: Late-infantile/juvenile Krabbe disease (ORPHA:206443, occasional)
- MCOLN1: mucolipidosis type IV (OMIM:252650)
- WDR45B: neurodevelopmental disorder with spastic quadriplegia and brain abnormalities with or without seizures (OMIM:617977)
- PIGS: glycosylphosphatidylinositol biosynthesis defect 18 (OMIM:618143, 3/6)
- ARHGEF18: Retinitis pigmentosa (ORPHA:791, very frequent)
- RAX2: Cone rod dystrophy (ORPHA:1872, occasional)
- ATP1A3: cerebellar ataxia-areflexia-pes cavus-optic atrophy-sensorineural hearing loss syndrome (OMIM:601338, 1/1)
- PPIB: Autosomal dominant optic atrophy, classic form (ORPHA:98673, very frequent)
- MPDZ: hydrocephalus, nonsyndromic, autosomal recessive 2 (OMIM:615219, 1/4)
- COX11 (cytochrome c oxidase copper chaperone COX11): mitochondrial complex IV deficiency, nuclear type 23 (OMIM:620275, 1/2)
- PPP1R12A: genitourinary and/or brain malformation syndrome (OMIM:618820, 1/12)
- FKBP6: Williams syndrome (ORPHA:904, frequent)
- GLRX5: Childhood-onset spasticity with hyperglycinemia (ORPHA:401866, frequent); spasticity-ataxia-gait anomalies syndrome (OMIM:616859)
- SAXO6: Retinitis pigmentosa (ORPHA:791, very frequent)
- OFD1: Retinitis pigmentosa (ORPHA:791, very frequent)
- LRP5: Osteosclerosis-developmental delay-craniosynostosis syndrome (ORPHA:178377, occasional)
- ITPR1: aniridia-cerebellar ataxia-intellectual disability syndrome (OMIM:206700, 12/12)
- PDPN (podoplanin): 1p36 deletion syndrome (ORPHA:1606, occasional)
- GMPPB: Muscle-eye-brain disease (ORPHA:588, very frequent)
- PPP2CA: Houge-Janssens syndrome 3 (OMIM:618354)
- GSN: AGel amyloidosis (ORPHA:85448, frequent)
- GDF3: microphthalmia, isolated, with coloboma 6 (OMIM:613703)
- ARX: corpus callosum agenesis-abnormal genitalia syndrome (OMIM:300004)
- MTRR: Methylcobalamin deficiency type cblE (ORPHA:2169, occasional)
- PRDX1 (peroxiredoxin 1): methylmalonic aciduria and homocystinuria type cblC (OMIM:277400)
- PRPF31: Retinitis pigmentosa (ORPHA:791, very frequent)
- KCNT1: Epilepsy of infancy with migrating focal seizures (ORPHA:293181, occasional)
- RIMS1: Cone rod dystrophy (ORPHA:1872, occasional)
- PRDM16: 1p36 deletion syndrome (ORPHA:1606, occasional)
- SMARCB1: intellectual disability, autosomal dominant 15 (OMIM:614608, 2/3); Coffin-Siris syndrome (ORPHA:1465, frequent)
- CEP290: Leber congenital amaurosis 10 (OMIM:611755); Senior-Loken syndrome (ORPHA:3156, very frequent); Senior-Loken syndrome 6 (OMIM:610189, 2/2); 1 more
- MERTK: Retinitis pigmentosa (ORPHA:791, very frequent)
- POLA1: X-linked reticulate pigmentary disorder (OMIM:301220)
- CARS2: combined oxidative phosphorylation defect type 27 (OMIM:616672, 2/2)
- CC2D2A: Retinitis pigmentosa (ORPHA:791, very frequent); Joubert syndrome with oculorenal defect (ORPHA:2318, frequent); Joubert syndrome with hepatic defect (ORPHA:1454, frequent)
- AFG2A (AAA ATPase AFG2A): microcephaly-intellectual disability-sensorineural hearing loss-epilepsy-abnormal muscle tone syndrome (OMIM:616577, 13/13); Microcephaly-intellectual disability-sensorineural hearing loss-epilepsy-abnormal muscle tone syndrome (ORPHA:457351, very frequent)
- IFT54: Senior-Loken syndrome (ORPHA:3156, very frequent)
- SCAPER (S-phase cyclin A associated protein in the ER): Retinitis pigmentosa (ORPHA:791, very frequent)
- PRPH2: Cone rod dystrophy (ORPHA:1872, occasional); Adult-onset foveomacular vitelliform dystrophy (ORPHA:99000, very frequent); Retinitis pigmentosa (ORPHA:791, very frequent); 3 more
- UBE4B: 1p36 deletion syndrome (ORPHA:1606, occasional)
- RPE65: Retinitis pigmentosa (ORPHA:791, very frequent); Severe early-childhood-onset retinal dystrophy (ORPHA:364055, frequent); retinitis pigmentosa 20 (OMIM:613794)
- SCN2A: Epilepsy of infancy with migrating focal seizures (ORPHA:293181, occasional)
- BBS1 (Bardet-Biedl syndrome 1): Retinitis pigmentosa (ORPHA:791, very frequent)
- SRSF1: neurodevelopmental disorder with dysmorphic facies and behavioral abnormalities (OMIM:620489, 8/15)
- TRRAP: developmental delay with or without dysmorphic facies and autism (OMIM:618454, 4/24)
- MAF: Aymé-Gripp syndrome (ORPHA:1272, frequent)
- RNU4-2: Retinitis pigmentosa (ORPHA:791, very frequent)
- CTLA4: Granulomatosis with polyangiitis (ORPHA:900, occasional)
- PDE6A (phosphodiesterase 6A): Retinitis pigmentosa (ORPHA:791, very frequent); retinitis pigmentosa 43 (OMIM:613810, 4/4)
- TACR3: Kallmann syndrome (ORPHA:478, occasional)
- IKZF1: Stevens-Johnson syndrome (ORPHA:36426, occasional)
- BBS2: Retinitis pigmentosa (ORPHA:791, very frequent)
- NRL (neural retina leucine zipper): Retinitis pigmentosa (ORPHA:791, very frequent); retinitis pigmentosa 27 (OMIM:613750)
- AIFM1: Leukoencephalopathy-spondyloepimetaphyseal dysplasia syndrome (ORPHA:83629, frequent)
- FARS2: combined oxidative phosphorylation defect type 14 (OMIM:614946, occasional)
- OPA3: 3-methylglutaconic aciduria type 3 (OMIM:258501); Autosomal dominant optic atrophy and cataract (ORPHA:67036, obligate); 3-methylglutaconic aciduria type 3 (ORPHA:67047, very frequent)
- TMEM270: Williams syndrome (ORPHA:904, frequent)
- PDE4D: PDE4D haploinsufficiency syndrome (ORPHA:439822, occasional)
- INVS: Senior-Loken syndrome (ORPHA:3156, very frequent)
- TGFBI: Granular corneal dystrophy type I (ORPHA:98962, frequent); Granular corneal dystrophy type II (ORPHA:98963, frequent); Lattice Corneal Dystrophy, Type IIIA (OMIM:608471); 1 more
- NLRP3: CINCA syndrome (ORPHA:1451, frequent)
- IQCB1: Senior-Loken syndrome (ORPHA:3156, very frequent)
- EEFSEC: neurodevelopmental disorder with progressive spasticity and brain abnormalities (OMIM:621102, 1/1)
- PEX5: Infantile Refsum disease (ORPHA:772, very frequent); Neonatal adrenoleukodystrophy (ORPHA:44, frequent); Zellweger syndrome (ORPHA:912, frequent)
- SFXN4: growth and developmental delay-hypotonia-vision impairment-lactic acidosis syndrome (OMIM:615578, 2/2)
- PHF6: Borjeson-Forssman-Lehmann syndrome (OMIM:301900)
- SYT1: infantile hypotonia-oculomotor anomalies-hyperkinetic movements-developmental delay syndrome (OMIM:618218)
- SETD1A: neurodevelopmental disorder with speech impairment and dysmorphic facies (OMIM:619056, 6/15)
- PEX16: Infantile Refsum disease (ORPHA:772, very frequent); peroxisome biogenesis disorder 8B (OMIM:614877); Neonatal adrenoleukodystrophy (ORPHA:44, frequent); 1 more
- UNC119 (unc-119 lipid binding chaperone): Cone rod dystrophy (ORPHA:1872, occasional)
- NEU1: Sialidosis type 1 (ORPHA:812, very frequent)
- HS6ST1: Kallmann syndrome (ORPHA:478, occasional)
- IL17RD: Kallmann syndrome (ORPHA:478, occasional)
- SLC45A2: oculocutaneous albinism type 4 (OMIM:606574)
- PTPN22: Giant cell arteritis (ORPHA:397, frequent); Granulomatosis with polyangiitis (ORPHA:900, occasional); Vogt-Koyanagi-Harada disease (ORPHA:3437, frequent)
- PIGA: Epilepsy of infancy with migrating focal seizures (ORPHA:293181, occasional)
- LETM1: neurodegeneration, childhood-onset, with multisystem involvement due to mitochondrial dysfunction (OMIM:620089, 10/10)
- POLG2: Autosomal dominant progressive external ophthalmoplegia (ORPHA:254892, occasional)
- FKTN: Congenital muscular dystrophy, Fukuyama type (ORPHA:272, occasional); Muscle-eye-brain disease (ORPHA:588, very frequent)
- POLE: Familial colorectal cancer Type X (ORPHA:440437, occasional)
- PEX14: Infantile Refsum disease (ORPHA:772, very frequent); Neonatal adrenoleukodystrophy (ORPHA:44, frequent); Zellweger syndrome (ORPHA:912, frequent)
- RBP3: retinitis pigmentosa 66 (OMIM:615233, 2/2); Retinitis pigmentosa (ORPHA:791, very frequent)
- ALMS1 (ALMS1 centrosome and basal body associated protein): Severe early-childhood-onset retinal dystrophy (ORPHA:364055, frequent); Alstrom syndrome (OMIM:203800, 1/1)
- PEX11B: Infantile Refsum disease (ORPHA:772, very frequent); Neonatal adrenoleukodystrophy (ORPHA:44, frequent); Zellweger syndrome (ORPHA:912, frequent)
- FDX2 (ferredoxin 2): mitochondrial myopathy, episodic, with optic atrophy and reversible leukoencephalopathy (OMIM:251900, very rare)
- OPN1MW: Cone rod dystrophy (ORPHA:1872, occasional); Blue cone monochromatism (ORPHA:16, occasional); blue cone monochromacy (OMIM:303700)
- AP3D1: X-linked recessive ocular albinism (ORPHA:54, occasional); Ocular albinism with late-onset sensorineural deafness (ORPHA:1000, very frequent)
- REEP6: Retinitis pigmentosa (ORPHA:791, very frequent)
- PRPF4: Retinitis pigmentosa (ORPHA:791, very frequent)
- GNS: mucopolysaccharidosis type 3D (OMIM:252940, 1/3)
- CYP1B1: Juvenile glaucoma (ORPHA:98977, frequent)
- CLP1: Pontocerebellar hypoplasia type 10 (ORPHA:411493, very rare)
- SOX10: Kallmann syndrome (ORPHA:478, occasional)
- AMACR: alpha-methylacyl-CoA racemase deficiency (OMIM:614307, 1/2)
- CA4: Retinitis pigmentosa (ORPHA:791, very frequent)
- PALB2: Fanconi anemia (ORPHA:84, occasional)
- OCRL: oculocerebrorenal syndrome (OMIM:309000)
- SDHA: neurodegeneration with ataxia and late-onset optic atrophy (OMIM:619259, 2/2); mitochondrial complex II deficiency, nuclear type 1 (OMIM:252011)
- PAX6: foveal hypoplasia 1 (OMIM:136520); WAGR syndrome (ORPHA:893, frequent); bilateral optic nerve hypoplasia (OMIM:165550, 8/8)
- NCAPG2: Khan-Khan-Katsanis syndrome (OMIM:618460, 2/2)
- CLTC: intellectual developmental disorder, autosomal dominant 56 (OMIM:617854, 1/12)
- IMPG1: Adult-onset foveomacular vitelliform dystrophy (ORPHA:99000, very frequent); Retinitis pigmentosa (ORPHA:791, very frequent)
- DOCK6: Adams-Oliver syndrome 2 (OMIM:614219, 1/2)
- RRM1: Autosomal recessive progressive external ophthalmoplegia (ORPHA:254886, occasional)
- TSPAN12: exudative vitreoretinopathy 5 (OMIM:613310, 3/6)
- PRKDC: severe combined immunodeficiency due to DNA-PKcs deficiency (OMIM:615966, occasional)
- ARL6: Bardet-Biedl syndrome 3 (OMIM:600151, 7/7); Retinitis pigmentosa (ORPHA:791, very frequent)
- MIR184: EDICT syndrome (OMIM:614303)
- LAMB2: Pierson syndrome (ORPHA:2670, occasional)
- ZEB2: Mowat-Wilson syndrome due to a ZEB2 point mutation (ORPHA:261552, occasional)
- ACBD6: neurodevelopmental disorder with progressive movement abnormalities (OMIM:620785, 1/45)
- DEPDC5: developmental and epileptic encephalopathy 111 (OMIM:620504, 1/1)
- TMEM67: Joubert syndrome with hepatic defect (ORPHA:1454, frequent)
- CHEK2: Familial colorectal cancer Type X (ORPHA:440437, occasional)
- RDH12: Retinitis pigmentosa (ORPHA:791, very frequent)
- FGFR1: Kallmann syndrome (ORPHA:478, occasional); Septo-optic dysplasia spectrum (ORPHA:3157, very frequent)
- FILIP1: neuromuscular disorder, congenital, with dysmorphic facies (OMIM:620775, 1/5)
- CNNM4: Jalili syndrome (ORPHA:1873, very frequent); Jalili syndrome (OMIM:217080, 6/6)
- PDE6G: Retinitis pigmentosa (ORPHA:791, very frequent)
- PEX7: Adult Refsum disease (ORPHA:773, frequent)
- SUMF1: Multiple sulfatase deficiency (ORPHA:585, very frequent)
- ARID1B: Coffin-Siris syndrome 1 (OMIM:135900); Coffin-Siris syndrome (ORPHA:1465, frequent)
- OCA2: oculocutaneous albinism type 2 (OMIM:203200)
- LSS: Autosomal recessive palmoplantar keratoderma and congenital alopecia (ORPHA:1366, very frequent)
- COG3: congenital disorder of glycosylation, type IIbb (OMIM:620546, 1/3)
- ARL2BP: Retinitis pigmentosa (ORPHA:791, very frequent)
- SOX3: Septo-optic dysplasia spectrum (ORPHA:3157, very frequent)
- MSH6: Lynch syndrome (ORPHA:144, occasional)
- GUCY2D: Cone rod dystrophy (ORPHA:1872, occasional); Central areolar choroidal dystrophy (ORPHA:75377, frequent)
- PRCD: Retinitis pigmentosa (ORPHA:791, very frequent)
- CLIP2: Williams syndrome (ORPHA:904, frequent)
- CBS (cystathionine beta-synthase): classic homocystinuria (OMIM:236200, 4/19)
- HGSNAT (heparan-alpha-glucosaminide N-acetyltransferase): Retinitis pigmentosa (ORPHA:791, very frequent)
- FANCG: Fanconi anemia (ORPHA:84, occasional)
- RNU6-8: Retinitis pigmentosa (ORPHA:791, very frequent)
- PAX2: Renal coloboma syndrome (ORPHA:1475, frequent)
- FSD1L: Cone rod dystrophy (ORPHA:1872, occasional); Retinitis pigmentosa (ORPHA:791, very frequent)
- MUTYH: Familial colorectal cancer Type X (ORPHA:440437, occasional)
- ERCC6 (ERCC excision repair 6, chromatin remodeling factor): Cockayne syndrome type 1 (ORPHA:90321, frequent); Cockayne syndrome type 2 (ORPHA:90322, occasional); COFS syndrome (ORPHA:1466, frequent)
- PEX10: Infantile Refsum disease (ORPHA:772, very frequent); peroxisome biogenesis disorder 6B (OMIM:614871); Neonatal adrenoleukodystrophy (ORPHA:44, frequent); 1 more
- CFAP418: Cone rod dystrophy (ORPHA:1872, occasional); Retinitis pigmentosa (ORPHA:791, very frequent)
- GJA1: Craniometaphyseal dysplasia (ORPHA:1522, occasional); Oculodentodigital dysplasia (ORPHA:2710, frequent)
- TMEM53: craniotubular dysplasia, Ikegawa type (OMIM:619727, 5/5)
- STX1A: Williams syndrome (ORPHA:904, frequent)
- SLC7A14 (solute carrier family 7 member 14): Retinitis pigmentosa (ORPHA:791, very frequent)
- PEPD: Prolidase deficiency (ORPHA:742, frequent)
- TREX1: retinal vasculopathy with cerebral leukoencephalopathy and systemic manifestations (OMIM:192315)
- SUCLA2: Mitochondrial DNA depletion syndrome, encephalomyopathic form with methylmalonic aciduria (ORPHA:1933, very frequent)
- CCDC141: Kallmann syndrome (ORPHA:478, occasional)
- NOTCH3: autosomal recessive cerebral arteriopathy with subcortical infarcts and leukoencephalopathy 1 (OMIM:621295, 3/19)
- AAAS: Triple A syndrome (ORPHA:869, occasional)
- SPRY4: Kallmann syndrome (ORPHA:478, occasional)
- PIK3CA: Lynch syndrome (ORPHA:144, occasional)
- METTL27: Williams syndrome (ORPHA:904, frequent)
- ABCA4: Cone rod dystrophy (ORPHA:1872, occasional); Retinitis pigmentosa (ORPHA:791, very frequent); retinitis pigmentosa 19 (OMIM:601718)
- POLR1C: Treacher-Collins syndrome (ORPHA:861, frequent)
- DUSP6: Kallmann syndrome (ORPHA:478, occasional)
- MBD5: intellectual developmental disorder, autosomal dominant 1 (OMIM:156200)
- ADAM9: Cone rod dystrophy (ORPHA:1872, occasional); cone-rod dystrophy 9 (OMIM:612775)
- TMEM63B (transmembrane protein 63B): developmental and epileptic encephalopathy 118 (OMIM:621250, 3/3)
- FGFR3: Crouzon syndrome-acanthosis nigricans syndrome (ORPHA:93262, occasional)
- ANKRD11: 16q24.3 microdeletion syndrome (ORPHA:261250, occasional)
- NPAT: Familial colorectal cancer Type X (ORPHA:440437, occasional)
- PLXND1: Moebius syndrome (ORPHA:570, occasional)
- BDNF: WAGR syndrome (ORPHA:893, frequent)
- LUZP1 (leucine zipper protein 1): 1p36 deletion syndrome (ORPHA:1606, occasional)
- PRPF8: Retinitis pigmentosa (ORPHA:791, very frequent)
- PLEKHM1: Intermediate osteopetrosis (ORPHA:210110, very rare)
- SNX10: Autosomal recessive malignant osteopetrosis (ORPHA:667, very frequent)
- FH: fumaric aciduria (OMIM:606812)
- WT1: WAGR syndrome (ORPHA:893, frequent)
- HLA-DQB1: inherited Creutzfeldt-Jakob disease (OMIM:123400)
- HIKESHI: leukodystrophy, hypomyelinating, 13 (OMIM:616881, 3/6)
- SLC25A4: Autosomal dominant progressive external ophthalmoplegia (ORPHA:254892, occasional)
- NDNF: Kallmann syndrome (ORPHA:478, occasional)
- SLX4: Fanconi anemia (ORPHA:84, occasional)
- RP1 (RP1 axonemal microtubule associated): Retinitis pigmentosa (ORPHA:791, very frequent)
- ARNT2: Septo-optic dysplasia spectrum (ORPHA:3157, very frequent)
- RGR: Retinitis pigmentosa (ORPHA:791, very frequent); retinitis pigmentosa 44 (OMIM:613769)
- PORCN: focal dermal hypoplasia (OMIM:305600)
- POMT1: Muscle-eye-brain disease (ORPHA:588, very frequent)
- COL18A1 (collagen type XVIII alpha 1 chain): Knobloch syndrome 1 (OMIM:267750, 8/8)
- MICOS13: combined oxidative phosphorylation deficiency 37 (OMIM:618329, 2/2); 3-methylglutaconic aciduria type 3 (ORPHA:67047, very frequent)
- LAMA3: Laryngo-onycho-cutaneous syndrome (ORPHA:2407, occasional)
- TNFSF11: Autosomal recessive malignant osteopetrosis (ORPHA:667, very frequent)
- IFT43 (intraflagellar transport 43): Retinitis pigmentosa (ORPHA:791, very frequent)
- BCL11A: 2p15p16.1 microdeletion syndrome (ORPHA:261349, frequent)
- TUBGCP6: Autosomal recessive chorioretinopathy-microcephaly syndrome (ORPHA:2518, frequent); microcephaly and chorioretinopathy 1 (OMIM:251270)
- PLCB1: Epilepsy of infancy with migrating focal seizures (ORPHA:293181, occasional)
- CTNS: nephropathic cystinosis (OMIM:219800); Ocular cystinosis (ORPHA:411641, very frequent)
- ERCC2: COFS syndrome (ORPHA:1466, frequent)
- TCIRG1 (T cell immune regulator 1, ATPase H+ transporting V0 subunit a3): Autosomal recessive malignant osteopetrosis (ORPHA:667, very frequent); autosomal recessive osteopetrosis 1 (OMIM:259700, 2/5); Intermediate osteopetrosis (ORPHA:210110, very rare)
- TSFM (Ts translation elongation factor, mitochondrial): fatal mitochondrial disease due to combined oxidative phosphorylation defect type 3 (OMIM:610505)
- RNU2-2 (RNA, U2 small nuclear 2): developmental and epileptic encephalopathy 119 (OMIM:621304, 1/1)
- SEMA3A: Kallmann syndrome (ORPHA:478, occasional)
- PCARE: Retinitis pigmentosa (ORPHA:791, very frequent); retinitis pigmentosa 54 (OMIM:613428)
- TUBGCP4: microcephaly and chorioretinopathy 3 (OMIM:616335); Autosomal recessive chorioretinopathy-microcephaly syndrome (ORPHA:2518, frequent)
- POMT2: Muscle-eye-brain disease (ORPHA:588, very frequent)
- LZTFL1: Bardet-Biedl syndrome 17 (OMIM:615994, 2/2)
- TENM3: microphthalmia, isolated, with coloboma 9 (OMIM:615145, 2/2)
- GTF2I: Williams syndrome (ORPHA:904, frequent)
- B3GLCT: Peters plus syndrome (ORPHA:709, occasional)
- BCOR (BCL6 corepressor): Microphthalmia, Lenz type (ORPHA:568, occasional)
- PMS2: Lynch syndrome (ORPHA:144, occasional)
- ZFX: intellectual developmental disorder, X-linked, syndromic 37 (OMIM:301118, 1/1)
- MALT1: MALT lymphoma (ORPHA:52417, occasional)
- RP9: Retinitis pigmentosa (ORPHA:791, very frequent)
- RFC2: Williams syndrome (ORPHA:904, frequent)
- DCC: Kallmann syndrome (ORPHA:478, occasional); Horizontal gaze palsy with progressive scoliosis (ORPHA:2744, frequent)
- DNAJC30 (DnaJ heat shock protein family (Hsp40) member C30): Williams syndrome (ORPHA:904, frequent)
- LARGE1: Muscle-eye-brain disease (ORPHA:588, very frequent)
- PCYT1A: Spondylometaphyseal dysplasia-cone-rod dystrophy syndrome (ORPHA:85167, very frequent)
- SNRNP200: Retinitis pigmentosa (ORPHA:791, very frequent); retinitis pigmentosa 33 (OMIM:610359)
- ARID1A: intellectual disability, autosomal dominant 14 (OMIM:614607, 1/2); Coffin-Siris syndrome (ORPHA:1465, frequent)
- SKI: 1p36 deletion syndrome (ORPHA:1606, occasional)
- TMEM138: Joubert syndrome with oculorenal defect (ORPHA:2318, frequent)
- LRAT: Retinitis pigmentosa (ORPHA:791, very frequent); Severe early-childhood-onset retinal dystrophy (ORPHA:364055, frequent)
- FANCA: Fanconi anemia (ORPHA:84, occasional)
- TACSTD2 (tumor associated calcium signal transducer 2): gelatinous drop-like corneal dystrophy (OMIM:204870)
- ERCC8: Cockayne syndrome type 1 (ORPHA:90321, frequent); Cockayne syndrome type 2 (ORPHA:90322, occasional)
- IBA57: hereditary spastic paraplegia 74 (OMIM:616451); Autosomal recessive spastic paraplegia type 74 (ORPHA:468661, frequent); Multiple mitochondrial dysfunctions syndrome type 3 (ORPHA:363424, frequent); 1 more
- TWNK (twinkle mtDNA helicase): Autosomal dominant progressive external ophthalmoplegia (ORPHA:254892, occasional)
- DNM1L: Autosomal dominant optic atrophy, classic form (ORPHA:98673, very frequent)
- FDXR: Optic atrophy-ataxia-peripheral neuropathy-global developmental delay syndrome (ORPHA:543470, frequent); multiple mitochondrial dysfunctions syndrome 9B (OMIM:620887, 1/1); auditory neuropathy-optic atrophy syndrome (OMIM:617717, 8/8)
- PEX13: Infantile Refsum disease (ORPHA:772, very frequent); Neonatal adrenoleukodystrophy (ORPHA:44, frequent); Zellweger syndrome (ORPHA:912, frequent)
- RP1L1: Retinitis pigmentosa (ORPHA:791, very frequent)
- TET2: Essential thrombocythemia (ORPHA:3318, occasional)
- RRM2B: Autosomal dominant progressive external ophthalmoplegia (ORPHA:254892, occasional); Rod-Cone Dystrophy, Sensorineural Deafness, and Fanconi-Type Renal Dysfunction (OMIM:268315, 6/6)
- KIAA1549: Retinitis pigmentosa (ORPHA:791, very frequent)
- CACNA2D4: Cone rod dystrophy (ORPHA:1872, occasional); retinal cone dystrophy 4 (OMIM:610478)
- XYLT1: autosomal recessive inherited pseudoxanthoma elasticum (OMIM:264800, 7/15)
